# Batf3 (basic leucine zipper transcription factor, ATF-like 3)

Organism: Mus musculus
Source: RegNetwork

Targets (2):
- Junb (jun B proto-oncogene, AP-1 transcription factor subunit)
- Jund (jun D proto-oncogene, AP-1 transcription factor subunit)
